# sulfation

Organism: Bos taurus
Source: Gene Ontology annotations
Aspect: biological process
Evidence codes: IBA biological aspect of ancestor; IDA direct assay; IEA electronic annotation

The addition of a sulfate group to a molecule.

Genes annotated directly (4):
- A0A3Q1N4J6: involved in, IBA
- SULT1B1 (sulfotransferase family 1B member 1): involved in, IDA PMID:25539458; IBA; IEA
- SULT1E1 (sulfotransferase family 1E member 1): involved in, IEA; IBA
- SULT6B1 (sulfotransferase family 6B member 1): involved in, IBA

Genes annotated directly: involved in, IEA (5):
- LOC783020 (sulfotransferase family, cytosolic, 1C, member 4)
- LOC100300896 (sulfotransferase 1C4)
- LOC514658 (sulfotransferase 2A1)
- SULT2B1 (sulfotransferase family 2B member 1)
- SULT1C2 (sulfotransferase family 1C member 2)

Genes annotated directly: involved in, IBA; IEA (4):
SULT1A1, SULT1C3, SULT1D1, SULT2A1

Further genes annotated to more specific terms (1):
- TPST2 (tyrosylprotein sulfotransferase 2)

Identifier: GO:0051923
Synonyms: sulfonation; sulfur addition; sulphation; sulphur addition
Parent terms: is a sulfur compound metabolic process
Child terms with annotated genes: protein sulfation (1)
